Organism: Homo sapiens
Source: Harmonizome dataset HMDB Metabolites of Enzymes
Set type: metabolite
Association: protein-metabolite associations by manual literature curation
Measurement: association by literature curation

Genes (34):
- APOA1 (apolipoprotein A1)
- APOA4 (apolipoprotein A4)
- APOA5 (apolipoprotein A5)
- APOB (apolipoprotein B)
- APOC3 (apolipoprotein C3)
- APOE (apolipoprotein E)
- CD36 (CD36 molecule (CD36 blood group))
- CEL (carboxyl ester lipase)
- CES1 (carboxylesterase 1)
- CETP (cholesteryl ester transfer protein)
- CPT1A (carnitine palmitoyltransferase 1A)
- CPT1B (carnitine palmitoyltransferase 1B)
- CPT2 (carnitine palmitoyltransferase 2)
- DGAT1 (diacylglycerol O-acyltransferase 1)
- DGAT2 (diacylglycerol O-acyltransferase 2)
- LIPA (lipase A, lysosomal acid type)
- LIPC (lipase C, hepatic type)
- LIPE (lipase E, hormone sensitive type)
- LIPF (lipase F, gastric type)
- LIPG (lipase G, endothelial type)
- LPL (lipoprotein lipase)
- MGLL (monoglyceride lipase)
- MOGAT1 (monoacylglycerol O-acyltransferase 1)
- MOGAT2 (monoacylglycerol O-acyltransferase 2)
- MOGAT3 (monoacylglycerol O-acyltransferase 3)
- MTTP (microsomal triglyceride transfer protein)
- P4HB (prolyl 4-hydroxylase subunit beta)
- PLB1 (phospholipase B1)
- PNLIP (pancreatic lipase)
- PNLIPRP1 (pancreatic lipase related protein 1)
- PNLIPRP2 (pancreatic lipase related protein 2 (gene/pseudogene))
- PNPLA3 (patatin like domain 3, 1-acylglycerol-3-phosphate O-acyltransferase)
- PNPLA4 (patatin like domain 4, phospholipase and triacylglycerol lipase)
- SLC27A1 (solute carrier family 27 member 1)

Gene list: TG(18:3(6Z,9Z,12Z)/16:0/18:3(6Z,9Z,12Z))
Link: http://www.hmdb.ca/metabolites/HMDB52873
